microRNA set: CAGAACA
Species: Homo sapiens
Database: miEAA, miRBase Seed family mature

microRNAs (1):
- hsa-miR-589-3p
